MIR155HG (MIR155 host gene)
Homo sapiens, LncTarD

Positively regulated targets (6):
- ANXA2 (annexin A2): Glioblastoma, ceRNA(miR-185), cell proliferation(+);apoptosis process(-); Colorectal cancer, ceRNA(miR-650), macrophage polarization(+);cell proliferation(+);cell migration(+);cell invasion(+); PMID 30898167, 34562123
- BRD4 (bromodomain containing 4): Chronic obstructive pulmonary disease, ceRNA(miR-218-5p), apoptosis process(+);inflammatory response(+);; PMID 32129458
- miR-155-3p: Clear cell renal cell carcinoma, transcriptional regulation, cell proliferation(+);cell invasion(+);cell migration(+); PMID 31889587
- miR-155-5p: Clear cell renal cell carcinoma, transcriptional regulation, cell proliferation(+);cell invasion(+);cell migration(+); PMID 31889587
- MIR155 (microRNA 155): Malignant glioma, host, epithelial to mesenchymal transition(+); PMID 28371892
- SOX10 (SRY-box transcription factor 10): Laryngeal squamous cell carcinoma, ceRNA(miR-155-5p), epithelial to mesenchymal transition(+);cancer progression(+);cell proliferation(+);cell migration(+);cell invasion(+); PMID 31081043

Negatively regulated targets (1):
- MIR802 (microRNA 802): Pancreatic cancer, sponge, cell growth(+);apoptosis process(-); PMID 31161625
